Organism: Saccharomyces cerevisiae
Source: YeastEnrichr library GO Biological Process 2018
Set type: genes annotated to a Gene Ontology biological process

Genes (13):
GSP1, GSP2, LSG1, NOG1, OM14, RIX1, RLI1, RNA1, SRM1, SSB1, SSB2, TIF6, ZUO1

Gene list: ribosome localization (GO:0033750)
